# podocyte differentiation

Organism: Danio rerio
Source: ZFIN single-gene phenotypes, by affected structure or process
Aspect: biological process

The process in which a relatively unspecialized cell acquires specialized features of a glomerular visceral epithelial cell. A glomerular visceral epithelial cell is a specialized epithelial cell that contains 'feet' that interdigitate with the 'feet' of other glomerular epithelial cells.

Genes whose perturbation gives this phenotype (2):
- osr1 (odd-skipped related transcription factor 1): (disrupted) AB/TU + MO2-osr1 ZDB-PUB-140513-160
- wt1a (WT1 transcription factor a): (disrupted) EKW + MO2-wt1a ZDB-PUB-140826-17

Further genes annotated to more specific terms (7):
anln, ccnc, cd2ap, coq8b, foxc1a, lmx1bb, shroom3

Identifier: GO:0072112
Synonyms: glomerular visceral epithelial cell differentiation
Parent terms: is a renal filtration cell differentiation; is a glomerular epithelial cell differentiation
Child terms with annotated genes: podocyte development (7)
